# GRK2/Adrbk1

Organism: Mus musculus
Source: PTMsigDB
Category: kinase substrate sites curated by PhosphoSitePlus

Substrates and sites (7):
- Adrb2 (adrenergic receptor, beta 2): S355; S356
- Oprk1 (opioid receptor, kappa 1): T357; S356
- Irs1 (insulin receptor substrate 1): S612; S635
- Oprm1 (opioid receptor, mu 1): T376; T370; S375; T379
- Per2 (period circadian clock 2): S545
- Smo (smoothened, frizzled class receptor): T597; S642; S599; S560; S594; T644; T648
- Pde6g (phosphodiesterase 6G, cGMP-specific, rod, gamma): T62
